GO term: RNA helicase activity
Species: Saccharomyces cerevisiae S288C
Database: Gene Ontology annotations
Description: Unwinding of an RNA helix, driven by ATP hydrolysis.
Identifier: GO:0003724
Synonyms: ATP-dependent RNA helicase activity
Parent terms: is a helicase activity; is a ATP-dependent activity, acting on RNA; is a catalytic activity, acting on RNA
Child terms with annotated genes: 5'-3' RNA helicase activity (2); 3'-5' RNA helicase activity (4)
Aspect: molecular function
Evidence codes: IBA biological aspect of ancestor; IDA direct assay; IEA electronic annotation; IGI genetic interaction; IMP mutant phenotype; ISA sequence alignment; ISS sequence or structural similarity; NAS non-traceable author statement

Genes annotated directly (36):
- BRR2 (ATP-dependent RNA helicase BRR2): enables, IDA PMID:8649518; IMP PMID:8649518; IMP PMID:9705931; IEA; 1 more
- DBP10 (ATP-dependent RNA helicase DBP10): enables, IEA; IBA; ISS PMID:10077188
- DBP2 (DEAD-box ATP-dependent RNA helicase DBP2): enables, IDA PMID:23721653; IEA; IBA
- DBP3 (RNA-dependent ATPase DBP3): enables, IDA PMID:23153376; IEA; IBA
- DBP5 (ATP-dependent RNA helicase DBP5): enables, IDA PMID:9564047; IEA; IBA
- DBP6 (putative ATP-dependent RNA helicase DBP6): enables, IEA; IBA; ISS PMID:10322435
- DBP7 (putative ATP-dependent RNA helicase): enables, IDA PMID:41690566; IEA; IBA; ISS PMID:10322435
- DBP8 (ATP-dependent RNA helicase DBP8): enables, IMP PMID:11222764; IEA; IBA
- DBP9 (ATP-dependent DNA/RNA helicase): enables, IDA PMID:15028736; IEA; IBA
- DED1 (DEAD-box ATP-dependent RNA helicase DED1): enables, IDA PMID:10364207; IMP PMID:10364207; IDA PMID:16216083; IEA; 1 more
- DHH1 (DExD/H-box ATP-dependent RNA helicase DHH1): enables, IEA; ISS PMID:12930949
- DHR2 (RNA helicase): enables, IDA PMID:10982841; IEA
- DRS1 (putative ATP-dependent RNA helicase): enables, IEA; IBA; ISA PMID:1454790
- ECM16 (ATP-dependent RNA helicase ECM16): enables, IDA PMID:10982841; IEA
- FAL1 (ATP-dependent RNA helicase FAL1): enables, IEA; IBA; ISA PMID:9372960
- HAS1 (ATP-dependent RNA helicase HAS1): enables, IDA PMID:15718299; IEA; IBA
- HCA4 (RNA-dependent ATPase HCA4): enables, IMP PMID:16209945; IDA PMID:23153376; IEA; IBA
- MAK5 (ATP-dependent RNA helicase): enables, IEA; IBA; ISS PMID:7754712
- MRH4 (ATP-dependent RNA helicase): enables, IMP PMID:24206665; IEA; IBA; ISS PMID:9046088
- MSS116 (ATP-dependent RNA helicase): enables, IDA PMID:17081564; IEA; IBA
- NAM7 (ATP-dependent RNA helicase NAM7): enables, IDA PMID:8816462; IEA; IBA
- PRP16 (DEAH-box RNA helicase PRP16): enables, IEA
- PRP2 (DEAH-box RNA-dependent ATPase PRP2): enables, IEA
- PRP22 (DEAH-box ATP-dependent RNA helicase PRP22): enables, IDA PMID:9582286; IEA; IBA
- PRP28 (mRNA splicing protein PRP28): enables, IEA; ISS PMID:2010088
- PRP43 (DEAH-box ATP-dependent RNA helicase PRP43): enables, IMP PMID:11886864; IDA PMID:17875666; IEA
- ROK1 (RNA-dependent ATPase ROK1): enables, IDA PMID:23153376; IEA; IBA
- RRP3 (RNA-dependent ATPase RRP3): enables, IDA PMID:23153376; IEA; IBA
- SLH1 (RNA helicase): enables, IEA; ISS PMID:9133744
- SPB4 (ATP-dependent RNA helicase SPB4): enables, IEA; IBA; ISS PMID:2408148
- SPP382 (mRNA splicing protein SPP382): contributes to, IDA PMID:17875666
- SUB2 (ATP-dependent RNA helicase SUB2): enables, IGI with UniProtKB:Q13838 PMID:11156602; IDA PMID:41543169; IEA; IBA
- SUV3 (ATP-dependent RNA helicase SUV3): enables, IDA PMID:12426313; IDA PMID:17658549; IEA
- TIF1 (translation initiation factor eIF4A): enables, IDA PMID:1502180; IMP PMID:1502180; IEA; IBA
- TIF2 (translation initiation factor eIF4A): enables, IDA PMID:1502180; IMP PMID:1502180; IEA; IBA
- YLR419W (RNA helicase): enables, IEA

Genes annotated directly: enables, IEA; IBA (5):
DBP1 ECM32 MTR4 PRP5 SKI2

Complexes and other annotated entities (9):
- Nonsense-mediated decay complex: enables, NAS PMID:9032286
- FAL1-SGD1 complex: enables, IDA PMID:31994962
- Mitochondrial degradosome complex: enables, IDA PMID:12426313
- Eukaryotic translation initiation factor 4F complex, variant TIF4632: enables, NAS PMID:1502180
- TRAMP complex variant 5-1: enables, NAS PMID:32561742
- TRAMP complex variant 4-2: enables, NAS PMID:32561742
- SKI complex: enables, IDA PMID:23953113
- Eukaryotic translation initiation factor 4F complex, variant TIF4631: enables, NAS PMID:1502180
- TRAMP complex variant 4-1: enables, NAS PMID:32561742

Further genes annotated to more specific terms (3):
PFK2 PAP2 AIR2
